# Reduced cerebral white matter volume

Organism: Homo sapiens
Source: Human Phenotype Ontology gene annotations

An abnormally low volume of the white matter of the brain.

Genes with this phenotype in their diseases (64):
- AHDC1 (AT-hook DNA binding motif containing 1): AHDC1-related intellectual disability - obstructive sleep apnea - mild dysmorphism syndrome (OMIM:615829, 4/11)
- ARF1 (ARF GTPase 1): periventricular nodular heterotopia 8 (OMIM:618185, 1/2)
- ASNS (asparagine synthetase (glutamine-hydrolyzing)): congenital microcephaly - severe encephalopathy - progressive cerebral atrophy syndrome (OMIM:615574, 1/1)
- ASXL2 (ASXL transcriptional regulator 2): Shashi-Pena syndrome (OMIM:617190, 2/6)
- BAIAP2 (BAR/IMD domain containing adaptor protein 2): developmental and epileptic encephalopathy 120 (OMIM:621468, 1/1)
- BCL11B (BCL11 transcription factor B): immunodeficiency 49 (OMIM:617237, 1/1)
- CCT3 (chaperonin containing TCP1 subunit 3): neurodevelopmental disorder with speech or visual impairment and brain hypomyelination (OMIM:621034, 1/1)
- CHMP1A (charged multivesicular body protein 1A): pontocerebellar hypoplasia type 8 (OMIM:614961, 6/6)
- CLP1 (cleavage factor polyribonucleotide kinase subunit 1): pontocerebellar hypoplasia type 10 (OMIM:615803, 2/2)
- CNTNAP2 (contactin associated protein 2): cortical dysplasia-focal epilepsy syndrome (OMIM:610042, 3/38)
- CRLS1 (cardiolipin synthase 1): combined oxidative phosphorylation deficiency 57 (OMIM:620167, 1/4)
- CTNNA2 (catenin alpha 2): cortical dysplasia, complex, with other brain malformations 9 (OMIM:618174, 6/6)
- DHCR24 (24-dehydrocholesterol reductase): desmosterolosis (OMIM:602398, 8/9)
- DHX9 (DExH-box helicase 9): intellectual developmental disorder, autosomal dominant 75 (OMIM:620988, 1/3)
- DNM1 (dynamin 1): developmental and epileptic encephalopathy, 31B (OMIM:620352, 1/1)
- DNM1L (dynamin 1L): encephalopathy, lethal, due to defective mitochondrial peroxisomal fission 1 (OMIM:614388, 2/2)
- ELFN1 (extracellular leucine rich repeat and fibronectin type III domain containing 1): Dursun-Ozgul neurodevelopmental syndrome (OMIM:621344, 2/5)
- ESAM (endothelial cell adhesion molecule): neurodevelopmental disorder with intracranial hemorrhage, seizures, and spasticity (OMIM:620371, 1/1)
- FDXR (ferredoxin reductase): multiple mitochondrial dysfunctions syndrome 9B (OMIM:620887, 1/1)
- FTH1 (ferritin heavy chain 1): neurodegeneration with brain iron accumulation 9 (OMIM:620669, 5/5)
- GABRA1 (gamma-aminobutyric acid type A receptor subunit alpha1): developmental and epileptic encephalopathy, 19 (OMIM:615744, 1/1)
- GABRG2 (gamma-aminobutyric acid type A receptor subunit gamma2): developmental and epileptic encephalopathy, 74 (OMIM:618396, 1/8)
- GTPBP2 (GTP binding protein 2): Jaberi-Elahi syndrome (OMIM:617988, 1/1)
- HIVEP2 (HIVEP zinc finger 2): intellectual developmental disorder, autosomal dominant 43 (OMIM:616977, 1/6)
- INPP4A (inositol polyphosphate-4-phosphatase type I A): neurodevelopmental disorder with growth impairment, quadriparesis, and poor or absent speech (OMIM:621354, 6/11)
- IREB2 (iron responsive element binding protein 2): neurodegeneration, early-onset, with choreoathetoid movements and microcytic anemia (OMIM:618451, 1/1)
- ITGAV (integrin subunit alpha V): immune dysregulation, neurodevelopmental defects, and colitis (OMIM:621375, 1/2)
- JKAMP (JNK1/MAPK8 associated membrane protein): neurodevelopmental disorder with seizures and impaired intellectual and language development (OMIM:621533, 1/1)
- KCNT2 (potassium sodium-activated channel subfamily T member 2): developmental and epileptic encephalopathy, 57 (OMIM:617771, 1/1)
- KIF26A (kinesin family member 26A): cortical dysplasia, complex, with other brain malformations 11 (OMIM:620156, 1/4)
- KLHL20 (kelch like family member 20): neurodevelopmental disorder with early-onset seizures, facial dysmorphism, and behavioral abnormalities (OMIM:621390, 1/1)
- MDGA2 (MAM domain containing glycosylphosphatidylinositol anchor 2): developmental and epileptic encephalopathy 122 (OMIM:621608, 6/7)
- MPV17 (mitochondrial inner membrane protein MPV17): mitochondrial DNA depletion syndrome 6 (hepatocerebral type) (OMIM:256810, 1/7)
- MTOR (mechanistic target of rapamycin kinase): macrocephaly-intellectual disability-neurodevelopmental disorder-small thorax syndrome (OMIM:616638, 1/3)
- NAA60 (N-alpha-acetyltransferase 60, NatF catalytic subunit): basal ganglia calcification, idiopathic, 9, autosomal recessive (OMIM:620786, 2/6)
- NAA80 (N-alpha-acetyltransferase 80, NatH catalytic subunit): auroneurodental syndrome (OMIM:620830, 1/1)
- NANS (N-acetylneuraminate synthase): spondyloepimetaphyseal dysplasia, Genevieve type (OMIM:610442, 1/6)
- NDUFA2 (NADH:ubiquinone oxidoreductase subunit A2): mitochondrial complex I deficiency, nuclear type 13 (OMIM:618235, 1/2)
- NDUFA6 (NADH:ubiquinone oxidoreductase subunit A6): mitochondrial complex I deficiency, nuclear type 33 (OMIM:618253, 1/4)
- NDUFA9 (NADH:ubiquinone oxidoreductase subunit A9): mitochondrial complex I deficiency, nuclear type 26 (OMIM:618247, 1/1)
- NFU1 (NFU1 iron-sulfur cluster scaffold): hereditary spastic paraplegia 93 (OMIM:620938, 8/16)
- NOTCH3 (notch receptor 3): autosomal recessive cerebral arteriopathy with subcortical infarcts and leukoencephalopathy 1 (OMIM:621295, 3/3)
- PCLO (piccolo presynaptic cytomatrix protein): pontocerebellar hypoplasia type 3 (OMIM:608027, 1/1)
- PI4K2A (phosphatidylinositol 4-kinase type 2 alpha): neurodevelopmental disorder with hyperkinetic movements, seizures, and structural brain abnormalities (OMIM:620732, 2/3)
- PIGL (phosphatidylinositol glycan anchor biosynthesis class L): CHIME syndrome (OMIM:280000, 1/2)
- PPP3CA (protein phosphatase 3 catalytic subunit alpha): developmental and epileptic encephalopathy 91 (OMIM:617711, 1/6)
- PYCR2 (pyrroline-5-carboxylate reductase 2): leukodystrophy, hypomyelinating, 10 (OMIM:616420, 4/4)
- RAB11B (RAB11B, member RAS oncogene family): neurodevelopmental disorder with ataxic gait, absent speech, and decreased cortical white matter (OMIM:617807, 5/5)
- RERE (arginine-glutamic acid dipeptide repeats): neurodevelopmental disorder with or without anomalies of the brain, eye, or heart (OMIM:616975, 6/8)
- RNU2-2 (RNA, U2 small nuclear 2): developmental and epileptic encephalopathy 119 (OMIM:621304, 2/9)
- RNU4-2 (RNA, U4 small nuclear 2): neurodevelopmental disorder with hypotonia, brain anomalies, distinctive facies, and absent language (OMIM:620851, 4/45)
- RPS6KC1 (ribosomal protein S6 kinase C1): neurodevelopmental disorder with spasticity, thin corpus callosum, and decreased brain white matter (OMIM:621460, 4/6)
- SLITRK2 (SLIT and NTRK like family member 2): intellectual developmental disorder, X-linked 111 (OMIM:301107, 3/6)
- SPOUT1 (SPOUT domain containing methyltransferase 1): neurodevelopmental disorder with poor growth, seizures, and brain abnormalities (OMIM:621154, 2/2)
- SPTAN1 (spectrin alpha, non-erythrocytic 1): developmental and epileptic encephalopathy, 5 (OMIM:613477, 3/3)
- SRPK3 (SRSF protein kinase 3): intellectual developmental disorder, X-linked 114 (OMIM:301134, 3/4)
- TMEM147 (transmembrane protein 147): neurodevelopmental disorder with facial dysmorphism, absent language, and pseudo-pelger-huet anomaly (OMIM:620075, 1/18)
- TMEM63B (transmembrane protein 63B): developmental and epileptic encephalopathy 118 (OMIM:621250, 1/1)
- TUBB2A (tubulin beta 2A class IIa): complex cortical dysplasia with other brain malformations 5 (OMIM:615763, 1/2)
- UFC1 (ubiquitin-fold modifier conjugating enzyme 1): neurodevelopmental disorder with spasticity and poor growth (OMIM:618076, 1/8)
- UNC13A (unc-13 homolog A): neurodevelopmental disorder with speech delay, movement abnormalities, and seizures (OMIM:621456, 1/10)
- WARS1 (tryptophanyl-tRNA synthetase 1): neurodevelopmental disorder with microcephaly and speech delay, with or without brain abnormalities (OMIM:620317, 1/3)
- WDR45B (WD repeat domain 45B): neurodevelopmental disorder with spastic quadriplegia and brain abnormalities with or without seizures (OMIM:617977, 5/5)
- ZNF335 (zinc finger protein 335): microcephalic primordial dwarfism due to ZNF335 deficiency (OMIM:615095)

Genes in whose patients this phenotype was looked for and not seen (2):
- PPFIA3 (PPFI scaffold protein A3): PPFIA3-related neurodevelopmental disorder (OMIM:621122, 0/5)
- CTSA (cathepsin A): brain small vessel disease 6 with leukoencephalopathy (OMIM:621394, 0/1)

Identifier: HP:0034295
Parent terms: is a Abnormal cerebral white matter morphology
